Phenotype: early parturition
Species: Mus musculus
Database: Mouse Genome Informatics, Mammalian Phenotype annotations of single-gene genotypes
Description: the process of labor and delivery in female animals occurs earlier in gestation than expected
Identifier: MP:0012009
Parent terms: is a abnormal parturition

Genes whose perturbation gives this phenotype (2):
- Cnr1 (cannabinoid receptor 1): Cnr1<tm1Zim>/Cnr1<tm1Zim> PMID:18833324
- Hpgd (hydroxyprostaglandin dehydrogenase 15 (NAD)): Hpgd<tm1Ljm>/Hpgd<tm1Ljm> PMID:17872381; Hpgd<tm1Ljm>/Hpgd<+> PMID:17872381
